# intermediate-density lipoprotein particle (GO:0034363)

Organism: Rattus norvegicus
Source: miEAA, GO Annotations indirect mature

microRNAs (2):
rno-miR-195-5p, rno-miR-30a-5p
